Organism: Homo sapiens
Source: LncTarD

Positively regulated targets (1):
- TMPOP2 (thymopoietin pseudogene 2): Cervical cancer, cell cycle(+);cell proliferation(+);p53 signaling pathway(+); PMID 30728257

Regulator (lncRNA or gene): E6
